# progressive myoclonus epilepsy 7

Organism: Drosophila melanogaster
Source: Alliance of Genome Resources disease annotations
Evidence codes: IEA electronic annotation

A progressive myoclonus epilepsy characterized by onset of severe progressive myoclonus and infrequent tonic-clonic seizures in the first or second decades of life that has material basis in heterozygous mutation in the KCNC1 gene on chromosome 11p15.1.

Associated genes (2):
- Shawl (Shaw-like): implicated via orthology, IEA based on KCNC1 (Hsa), Kcnc1 (Mmu)
- Shaw (Shaker cognate w): implicated via orthology, IEA based on KCNC1 (Hsa), Kcnc1 (Mmu)

Identifier: DOID:0111447
Synonyms: EPM7; KCNC1-related condition; KCNC1-RELATED DISORDER; MEAK; myoclonus epilepsy and ataxia due to potassium channel mutation; PME type 7
Parent terms: is a autosomal dominant disease; is a progressive myoclonus epilepsy
